Set: PERHEXILINE MALEATE
Species: Homo sapiens
Database: Harmonizome dataset DGIdb Drug Targets 2026
Link: https://dgidb.org/results?searchType=drug&searchTerms=PERHEXILINE MALEATE
Set type: drug
Association: protein-drug associations by data aggregation and curation
Measurement: association by data aggregation

Genes (11):
- CPT1B (carnitine palmitoyltransferase 1B)
- NLRP1 (NLR family pyrin domain containing 1)
- CPT2 (carnitine palmitoyltransferase 2)
- GPR55 (G protein-coupled receptor 55)
- MITF (melanocyte inducing transcription factor)
- NPSR1 (neuropeptide S receptor 1)
- HTT (huntingtin)
- MTOR (mechanistic target of rapamycin kinase)
- ATXN2 (ataxin 2)
- IDH1 (isocitrate dehydrogenase (NADP(+)) 1)
- AR (androgen receptor)
